# PMC3470785-NIHMS377161-supplement-14.pdf-448-CDKL1 CDKL1

Organism: Homo sapiens
Source: Enrichr library Rummagene kinases
Set type: gene sets mined from supplementary tables of open-access papers
Resource: https://rummagene.com/

Genes (17):
PACRGL, RBMS2, GNRH1, TMF1, MCEMP1, NUMA1, PIGM, SLC8A1, ESCO2, RALGAPA1, DEPDC1, SPINT1, ZNF280C, GAPVD1, CTC1, SLF2, SEPSECS

Study: PMC3470785
